Organism: Homo sapiens
Source: Enrichr library DSigDB
Set type: genes related to a drug: targets, kinase assay hits, perturbation signatures and literature links
Resource: http://tanlab.ucdenver.edu/DSigDB/DSigDBv1.0/

Genes (15):
ACHE, AKR1C1, AKR1C2, ALB, AR, BCHE, CDKN1A, CYP19A1, CYP1A1, GADD45A, MDM2, MKI67, NR1H4, PPARG, TP53

Gene list: Paraoxon-methyl CTD 00000411
